# Human rhinovirus B92 2A

Organism: Homo sapiens
Source: Enrichr library Virus-Host PPI P-HIPSTer 2020
Set type: human proteins that interact, or are predicted to interact, with a virus or viral protein
Resource: http://phipster.org/

Genes (15):
- ARHGEF4 (Rho guanine nucleotide exchange factor 4)
- FN1 (fibronectin 1)
- GRB2 (growth factor receptor bound protein 2)
- NPM1 (nucleophosmin 1)
- SFN (stratifin)
- SRC (SRC proto-oncogene, non-receptor tyrosine kinase)
- STAT1 (signal transducer and activator of transcription 1)
- STAT3 (signal transducer and activator of transcription 3)
- SUMO2 (small ubiquitin like modifier 2)
- YWHAB (tyrosine 3-monooxygenase/tryptophan 5-monooxygenase activation protein beta)
- YWHAE (tyrosine 3-monooxygenase/tryptophan 5-monooxygenase activation protein epsilon)
- YWHAG (tyrosine 3-monooxygenase/tryptophan 5-monooxygenase activation protein gamma)
- YWHAH (tyrosine 3-monooxygenase/tryptophan 5-monooxygenase activation protein eta)
- YWHAQ (tyrosine 3-monooxygenase/tryptophan 5-monooxygenase activation protein theta)
- YWHAZ (tyrosine 3-monooxygenase/tryptophan 5-monooxygenase activation protein zeta)
